PMC6166529 F1
Homo sapiens, Enrichr library PFOCR Pathways 2023

Study: PMC6166529
Set type: genes read from a pathway figure of a published paper
Resource: https://pfocr.wikipathways.org/

Genes (14):
NF1 PTEN EGFR MDM4 ERBB2 CDK6 MET TP53 CDK4 CDKN2C MDM2 PDGFRA RB1 CCND2
